# mmu-miR-3075-3p

Organism: Mus musculus
Source: DIANA-TarBase v9

Targets supported by HITS-CLIP (17):
Zfp280b, Ergic2, Tmem168, Rbm5, Setd5, Ndufa6, Metap1, Tnrc6b, Adam9, Armcx4, Chmp1b, Clec16a, Plekhf2, Slc16a10, Fancb, Nfil3, Picalm
